Disease: autosomal dominant nonsyndromic hearing loss 12
Species: Homo sapiens
Database: GenCC gene-disease validity submissions
Identifier: MONDO:0011102

Genes (1):
- TECTA (tectorin alpha): strong (autosomal dominant, Labcorp Genetics (formerly Invitae)) PMID:11087000 PMID:11333869; strong (autosomal dominant, PanelApp Australia) PMID:17136632 PMID:21520338
